neuronal ceroid lipofuscinosis 7
Homo sapiens, GenCC gene-disease validity submissions

Identifier: MONDO:0012588

Genes (1):
- MFSD8 (major facilitator superfamily domain containing 8): strong (autosomal recessive, Genomics England PanelApp); strong (autosomal recessive, Labcorp Genetics (formerly Invitae)) PMID:19177532; supportive (autosomal recessive, Orphanet) PMID:21990111; definitive (autosomal recessive, G2P) PMID:25227500 PMID:31006324; 2 more
